# Juvenile polyposis syndrome

Organism: Homo sapiens
Source: Enrichr library Rare Diseases AutoRIF ARCHS4 Predictions
Set type: genes associated with a disease
Resource: https://amp.pharm.mssm.edu/geneshot/

Genes (200):
ABL1, ACLY, AFF4, AHCTF1, ANKRD17, AP1G1, ARCN1, ARFGEF2, ARHGAP11A, ARHGAP35, ARL5B, ASCC3, ASPM, ATP13A3, BIRC6, BLTP2, BPNT2, CANX, CAPRIN1, CCDC47, CD2AP, CDC42BPB, CHD4, CKAP5, CLIC4,
CLTC, CNOT1, CPD, CPSF2, CSDE1, CSE1L, CTNNA1, CTNNB1, CTNND1, DDB1, DDI2, DHX15, DHX9, DIDO1, DLG1, DNAJC10, DOCK1, DSG2, DSP, DYNC1H1, ECPAS, EIF3A, EIF4B, EIF4G1, EIF4G2,
EPHB4, EPRS1, ETF1, FAT1, FLNB, FNDC3A, FNDC3B, FRAS1, FUBP3, G3BP1, GANAB, GCN1, GNG12, GTF2I, GTF3C1, HDLBP, HEATR1, HECTD1, HERC2, HNRNPA2B1, HNRNPU, HS2ST1, HSPD1, HUWE1, IARS1,
IARS2, ICE1, ICMT, INCENP, IPO5, IPO7, ITGAV, ITGB1, KDM3B, KIF13A, KIF5B, KPNB1, KTN1, LAMB1, LAMC1, LARP1, LARP4, LGR4, LMAN1, LMNB1, LRP6, LRPPRC, MACF1, MAPK6, MDN1,
MED13, MIB1, MLEC, MTOR, MYH10, MYO1B, NAA50, NCKAP1, NDC1, NONO, NOP9, NSD1, NUFIP2, NUP153, NUP155, NUP205, NUP98, OSBP, PANK3, PDS5A, PIK3C2A, PIP5K1A, POLA1, PPP6R3, PRKCI,
PRKDC, PRPF8, PRR14L, PTAR1, PTPN11, PTPN14, PTPRK, QSER1, RAD21, RAD23B, RAI14, RALGAPB, RANBP2, RAPH1, RBM12, RIF1, RNF169, RYK, SACS, SEPTIN10, SERBP1, SF3B3, SFPQ, SLC35F5, SLC38A2,
SLC39A14, SLC7A1, SLK, SMC4, SP1, SP3, SPTBN1, STRN, STT3B, SUPT16H, SYNCRIP, TASOR2, TCF20, TEAD1, TICRR, TJP1, TJP2, TM9SF3, TMED7, TMPO, TNKS2, TNPO1, TOPBP1, TPR, TRIO,
TRIP12, TRRAP, TWF1, UBE3C, UBFD1, UBP1, UBR4, UBR5, UGGT1, USO1, USP22, USP24, UTP20, WAPL, WDFY3, WWC2, XPO1, XPOT, XRCC5, YAP1, YES1, ZC3H11A, ZDHHC20, ZFP91, ZNF664
